Organism: Homo sapiens
Source: ChEA3 tissue library, retina
Content: genes co-expressed with the factor in samples of this tissue

Co-expressed genes (300):
ZNF302, EPHX2, ZNF256, HSDL1, RAB9B, RAB39B, ZNF177, ZNF610, ZNF181, ZNF17, ZNF420, ZNF844, AC074141.3, PTGR3, CTD-2583A14.1, HPS4, C11orf71, FAM133A, SRCIN1, ZFP82, ZNF329, ZNF134, ZNF614, PNMA8A, NDUFA5,
ABCA5, ZNF548, TARS3, ZNF677, ZNF157, RPS6KA6, UBAP1L, TEKT3, USP51, ZFP28, ZNF671, COG1, SLC2A11, ZNF229, STAG2, RAPGEF4, ZNF615, PPT2, VIPR1, NUDT10, ZNF763, ZNF582, RP11-178C3.1, ZNF223, ZNF418,
ZNF540, XKR7, RGPD1, MYOM2, AC025335.1, ZNF566, TCP10L3, HMG20A, C18orf32, ZNF75D, IFT38, AL121578.7, GPRASP3, ZNF226, OR2L13, TAPT1, PCMTD2, LAMTOR3, HDHD2, MAOA, ZNF253, ZBTB7C, SEC11C, CFAP91, C22orf39,
KLHDC9, SETDB2, USP6, MT-ND2, ZNF875, RP11-166B2.1, GSTM5, ZNF649, CFAP65, CACNA1I, NTM, SAT2, CTXN2, ZNF432, RP11-379K17.9, SOCS7, ZFP30, CCR6, SMIM10L2A, RABL2B, BEX4, SLC25A17, ZNF441, ZNF709, ISCA1,
BCOR, OR7E47P, ZNF501, ACE2, ZNF830, CA14, NPIPA5, DAB1, GET1, RP11-143E21.1, GGPS1, SATL1, EPO, SPTBN4, ZNF74, TMEM145, VMA22, SEPTIN12, GALC, GRIK4, ZNF816, MYO5B, UNC79, MAGEE1, LL0XNC01-16G2.1,
OPN4, ZNF525, PARP11, TMX4, ZNF681, TCP10L, GPRASP2, ZC4H2, LDLRAD4, ZNF880, ZNF160, CRTC1, TXLNG, ERBB4, AC009060.2, RP11-803B1.2, ARHGEF9, TMEM50B, AMZ2P1, UQCRC2, ZNF404, RABL2A, GLUD2, RABEP1, TSPAN31,
SECISBP2L, ACTR3B, FBXO3, ZNF776, CTD-2554C21.2, ZNF30, VEZF1, C17orf75, SLC5A7, TERF2IP, GSTA2, PKIB, RSPH14, AC006116.22, C5orf47, ZNF136, CXCL13, RP11-167N4.5, PRR36, TNNI3K, TUBGCP5, CYP4F27P, SLC7A9, TBX21, ZNF275,
ZNF606, CCDC40, RAPGEFL1, ARL5C, OR7E11P, FAM217B, RP11-114H24.2, RNF152, TRAJ22, GPR139, FAM157A, SLC6A19, RP11-211N8.6, RP11-419C5.2, TMEM220, FUNDC2, ZNF549, AC072061.2, MTFR1L, RP11-12A20.10, TCP11X1, BEX2, CYP4F62P, CTTNBP2, SCN4B,
MXD1, NDFIP1, GPRASP1, ZNF211, GOLGA7, MAPDA, RP4-801G22.3, WDR88, VN2R17P, AC115617.2, NPIPB6, LILRA4, CTD-2245F17.3, PTPN20CP, GGT4P, RESP18, ACTR10, RBM11, GAL3ST1, RP11-401E5.2, RP11-722G7.1, IQCH, RP11-290I21.2, MINDY2, LDHBP3,
ABI3, GSG1L, FCRL4, RASAL3, IFT22, RP11-566K19.5, NAP1L3, CLEC6A, FAM222B, ZNF577, XAGE2, MAGEH1, SGSM1, THAP8, TREM2, ZNF304, NCOR1P1, ZNF440, ITIH4, ZNF461, RP11-265D19.7, PTGES3P4, UBL5P2, PJA2, MT-ND4L,
ZNF274, C16orf46, GPATCH1, PPP1R3E, KNCN, TMEM74B, NAP1L5, ZNF761, TMEM167B, OR1H1P, RP13-401N8.3, ZNF625-ZNF20, TTBK1, ZNF569, PPM1E, IZUMO3, ATP2B3, HDGFP1, SYNJ1, ARX, DGCR6, RP11-168P6.2, DCTN6, ZNF491, RP11-817O13.1,
MT-ATP8, GJA10, MAG, RP11-647P12.2, PER2, RP3-388N15.2, FAM27D1, ABCC6P2, SDHC, C4orf50, MYBPC2, RNF183, RP11-284B18.3, STEEP1, RP1-92C4.1, FOLH1, OTOR, TTC3P1, GGT2P, HTR1E, OTOG, RP11-1113L8.6, HS6ST2, ALG1L8P, CTSLP4

Transcription factor: ZNF415 (zinc finger protein 415)
